Gene-disease associations from all sources, text mining included, DisGeNET
Organism: Homo sapiens

Intracranial Sinus Thrombophlebitis: F2, MTHFR
Intracranial Tuberculoma: VEGFA
Intracranial artery dissection: PDE3A
Intracranial cystic lesion: BRAF, CTNNB1
Intracranial epidermoid cyst: CEACAM5
Intracranial germ cell tumor: TP53, IGHV1-12
Intracranial haemangiopericytoma: FOLH1
Intractable nausea and vomiting: AQP4, TAC1
Intraductal Proliferative Lesion of the Breast: AR, ERBB2
Intraductal papillary adenocarcinoma with invasion: LMNA, NOS1, NOS2
Intraductal papillary-mucinous adenoma: JAG1, GAPDH, MUC1, NOTCH2, LMO4
Intraductal papillary-mucinous carcinoma, invasive: CEACAM5
Intraductal papilloma of breast: AKT1, PIK3CA, TP53
Intrahepatic biliary dysgenesis: PEX1, PEX2, PEX5
Intrahepatic biloma: F2
Intrahepatic cholangiocarcinoma recurrent: IDH1
Intrahepatic cholestasis with episodic jaundice: ATP8B1
Intramuscular lipoma: FGF2, NFIB, HMGA2
Intraneural perineurioma: ABL1, CLDN7, CLDN1
Intranuclear Rod Myopathy: ACTA1, ACTB
Intraocular Infection: TLR4, TRIM69, TICAM1
Intraocular Medulloepithelioma: DICER1, EZH2, KMT2D, KMT2B
Intraocular retinoblastoma: APEX1, AZIN2, GADL1
Intraoperative floppy iris syndrome: ABCC6, BRCA1, FOXC1, PAK3
Intraoperative hypertension: ARSA
Intraosseous mucoepidermoid carcinoma: MAML2
Intraosseous well differentiated osteosarcoma: MDM2, CDK4
Intrapartum fetal hypoxia: BDNF
Intrapartum fever: CRP, IL6, TNF
Intraretinal exudate: NDP
Intraurothelial Neoplasia: CD44, KRT5, RB1
Intrauterine growth restriction (IUGR): KIF14
Intravenous bisphosphonates: ESR1
Intraventricular dyssynchrony: ELP1, TLX1NB
Intussusception of rectum: TST
Invasive Apocrine Breast Carcinoma: EGFR, ERBB2
Invasive Ductal and Lobular Carcinoma: CYP19A1, ESR1
Invasive Group A beta-hemolytic streptococcal disease: PLG, TLR2
Invasive Mucinous Lung Adenocarcinoma: NRG1, EGFR, KRAS
Invasive Pneumococcal Disease, Recurrent Isolated, 1: IRAK4, TIRAP
